GO term: epidermal growth factor catabolic process
Species: Canis lupus familiaris
Database: Gene Ontology annotations
Description: The chemical reactions and pathways resulting in the breakdown of epidermal growth factor (EGF), following internalization of the receptor-bound ligand into the signal-receiving cell. Full breakdown of epidermal growth factor results in a ligand that is unable to bind and activate its receptor.
Identifier: GO:0007174
Synonyms: EGF breakdown; EGF catabolism; epidermal growth factor breakdown; epidermal growth factor catabolism
Parent terms: is a protein catabolic process; is a negative regulation of epidermal growth factor receptor signaling pathway
Aspect: biological process
Evidence codes: IMP mutant phenotype

Genes annotated directly (1):
- RAB7A (RAB7A, member RAS oncogene family): involved in, IMP PMID:16282324
